Organism: Xenopus laevis
Source: Alliance of Genome Resources disease annotations
Evidence codes: IEA electronic annotation

Associated genes (2):
- slc12a5.L (solute carrier family 12 member 5 L homeolog): implicated via orthology, IEA based on SLC12A5 (Hsa)
- slc12a5.S (solute carrier family 12 member 5 S homeolog): implicated via orthology, IEA based on SLC12A5 (Hsa)

Disease: developmental and epileptic encephalopathy 34
A developmental and epileptic encephalopathy characterized by infantile onset of refractory migrating focal seizures, developmental regression and severe global impairment that has material basis in homozygous or compound heterozygous mutation in the SLC12A5 gene on chromosome 20q12.
Identifier: DOID:0080460
Synonyms: DEE34; early infantile epileptic encephalopathy 34; EIEE34
Parent terms: is a early infantile epileptic encephalopathy; is a autosomal recessive disease; is a developmental and epileptic encephalopathy
